Relations of Homo sapiens NANOS1 in curated interaction databases, through Pathway Commons

NANOS1 interacts with AGO2 (BioGRID) [PMID 29955039]; CNOT1 (BioGRID) [PMID 24736845, 33961781]; CNOT10 (BioGRID) [PMID 33961781]; CNOT11 (BioGRID) [PMID 33961781]; CNOT2 (BioGRID) [PMID 33961781]; CNOT3 (BioGRID) [PMID 24736845, 33961781]; CNOT6 (BioGRID) [PMID 33961781]; CNOT6L (BioGRID) [PMID 33961781]; CNOT7 (BioGRID) [PMID 33961781]; CNOT8 (BioGRID) [PMID 33961781]; CTNND1 (IntAct) [PMID 17047063]; FAAP100 (BioGRID) [PMID 33961781]; FHL2 (BioGRID) [PMID 33961781]; GRIN1 (HPRD) [PMID 10862698]; GRIN2D (HPRD) [PMID 10862698]; KLHDC8B (BioGRID) [PMID 33961781]; PAK1 (BioGRID) [PMID 33961781]; PHYH (BioGRID) [PMID 33961781]; PUM2 (BIND/BioGRID/HPRD) [PMID 12690449]; TNKS1BP1 (BioGRID) [PMID 33961781].